# Notch binding

Organism: Homo sapiens
Source: Gene Ontology annotations
Aspect: molecular function
Evidence codes: IBA biological aspect of ancestor; IDA direct assay; IEA electronic annotation; IMP mutant phenotype; IPI physical interaction; ISS sequence or structural similarity; NAS non-traceable author statement; TAS traceable author statement

Binding to a Notch (N) protein, a surface receptor.

Genes annotated directly (22):
- AAK1 (AP2 associated kinase 1): enables, IDA PMID:21464124
- ADAM17 (ADAM metallopeptidase domain 17): enables, IDA PMID:24226769; IMP PMID:38771644
- CCN3 (cellular communication network factor 3): enables, IPI with UniProtKB:Q01705 PMID:12050162
- CHAC1 (ChaC glutathione specific gamma-glutamylcyclotransferase 1): enables, ISS; IEA
- CUL3 (cullin 3): enables, IPI with NOTCH1 PMID:25401743
- DLL1 (delta like canonical Notch ligand 1): enables, IPI with NOTCH2 PMID:10079256; IPI with NOTCH1, NOTCH3 PMID:11006133; IPI with NOTCH2 PMID:11823422; IPI with NOTCH1 (part of Notch signaling pathway; part of receptor ligand activity) PMID:23839946; 2 more
- DLL3 (delta like canonical Notch ligand 3): enables, NAS PMID:10742114; IBA
- DLL4 (delta like canonical Notch ligand 4): enables, TAS PMID:10837024; IPI with NOTCH1 (part of Notch signaling pathway; part of receptor ligand activity) PMID:23839946; IBA; IEA
- DNER (delta/notch like EGF repeat containing): enables, IBA; IEA
- DTX1 (deltex E3 ubiquitin ligase 1): enables, IDA PMID:11564735
- GALNT11 (polypeptide N-acetylgalactosaminyltransferase 11): enables, IDA PMID:24226769; IBA; IEA
- HIF1AN (hypoxia inducible factor 1 subunit alpha inhibitor): enables, IPI with UniProtKB:O35516 PMID:17573339; IPI with UniProtKB:Q61982 PMID:17573339; IPI with UniProtKB:Q01705 PMID:18299578
- JAG1 (jagged canonical Notch ligand 1): enables, IPI with NOTCH1, NOTCH3 PMID:11006133; NAS PMID:9268641; IEA; IBA
- JAG2 (jagged canonical Notch ligand 2): enables, IPI with UniProtKB:Q01705 PMID:9315665; IEA; IBA
- KCTD10 (potassium channel tetramerization domain containing 10): enables, IPI with NOTCH1 PMID:25401743
- MEGF10 (multiple EGF like domains 10): enables, IPI with UniProtKB:Q01705 PMID:28498977; IBA; IEA
- NCOR2 (nuclear receptor corepressor 2): enables, IPI with NOTCH1 PMID:10713164
- NOTCH1 (notch receptor 1): enables, IEA
- NOTCH2NLA (notch 2 N-terminal like A): enables, IPI with NOTCH2 PMID:29856954
- NOTCH2NLB (notch 2 N-terminal like B): enables, IPI with NOTCH2 PMID:29856954; IBA
- SNW1 (SNW domain containing 1): enables, IPI with NOTCH1 PMID:10713164
- TCIM (transcriptional and immune response regulator): enables, IPI with NOTCH2 PMID:25985737; IBA

Genes annotated directly: enables, IBA (4):
ATRNL1 DLK2 NOTCH4 SNED1

Identifier: GO:0005112
Synonyms: N binding; Notch receptor binding
Parent terms: is a signaling receptor binding
